ocular motor apraxia, Cogan type
Homo sapiens, Alliance of Genome Resources disease annotations

An eye disease that is characterized by defective or absent horizontal voluntary eye movements, and defective or absent horizontal ocular attraction movements.

Identifier: DOID:0080849
Synonyms: Cogan's syndrome, type 2; COMA; congenital oculomotor apraxia; congenital saccade initiation failure; Ocular Motor Apraxia; Oculomotor Apraxia, Cogan Type
Parent terms: is a apraxia; is a Cogan syndrome
Evidence codes: IEA electronic annotation

Associated genes (1):
- DSCAML1 (DS cell adhesion molecule like 1): implicated via orthology, IEA based on dscaml1 (Dre)
